positive regulation of CD4-positive, alpha-beta T cell activation
Rattus norvegicus, Gene Ontology annotations

Any process that activates or increases the frequency, rate or extent of CD4-positive, alpha-beta T cell activation.

Identifier: GO:2000516
Parent terms: is a positive regulation of alpha-beta T cell activation; is a regulation of CD4-positive, alpha-beta T cell activation
Regulates: positively regulates CD4-positive, alpha-beta T cell activation
Child terms with annotated genes: CD4-positive, alpha-beta T cell costimulation (2); positive regulation of CD4-positive, alpha-beta T cell differentiation (35); positive regulation of CD4-positive, alpha-beta T cell costimulation (1); positive regulation of CD4-positive, alpha-beta T cell proliferation (6); positive regulation of T-helper 2 cell activation (2)
Aspect: biological process
Evidence codes: ISO sequence orthology

Genes annotated directly (3):
- RT1-Da (RT1 class II, locus Da): involved in, ISO
- Cd55 (CD55 molecule (Cromer blood group)): involved in, ISO
- RT1-Db1 (RT1 class II, locus Db1): involved in, ISO

Further genes annotated to more specific terms (39):
Malt1, Ap3b1, Gpr65, Prkcq, Nfkbid, Brd4, Ripk2, Il4r, Il6, Irgm, Brd2, Ccl19, Opa1, Nckap1l, Foxp3, Socs5, Nlrp3, Lgals5, Il18, Klhl25, Nfkbiz, Xcl1, Ep300, Mir326, Tnfsf4,
Gimap5, Shb, Sash3, Rara, Il2rg, Socs1, Cd83, Anxa1, Il23a, Zbtb7b, Cd81, Tgfbr2, Prkcz, Hlx
